# Cancer Cell Kidney Human

Organism: Homo sapiens
Source: Enrichr library CellMarker 2024
Set type: marker genes of a cell type
Resource: http://bio-bigdata.hrbmu.edu.cn/CellMarker/

Genes (20):
- PTPRO (protein tyrosine phosphatase receptor type O)
- KRAS (KRas proto-oncogene, GTPase)
- PDCD6IP (programmed cell death 6 interacting protein)
- ZAR1 (zygote arrest 1)
- PAX8 (paired box 8)
- PODXL (podocalyxin like)
- EPS8L2 (EPS8 signaling adaptor L2)
- SLC17A3 (solute carrier family 17 member 3)
- CNDP2 (carnosine dipeptidase 2)
- POMC (proopiomelanocortin)
- PAX2 (paired box 2)
- CHMP2A (charged multivesicular body protein 2A)
- SLC31A2 (solute carrier family 31 member 2)
- CEACAM1 (CEA cell adhesion molecule 1)
- WT1 (WT1 transcription factor)
- FKBP4 (FKBP prolyl isomerase 4)
- TRIM63 (tripartite motif containing 63)
- HNF1B (HNF1 homeobox B)
- ELF3 (E74 like ETS transcription factor 3)
- COXFA4L2 (cytochrome c oxidase hypoxia associated subunit FA4L2)
